Curated gene-disease associations, Comparative Toxicogenomics Database
Organism: Homo sapiens

Atrioventricular Septal Defect: GATA4 (OMIM 614430); GATA6 (OMIM 614474)
Atrioventricular Septal Defect, Partial, with Heterotaxy Syndrome: CRELD1 (OMIM 606217)
Attention Deficit and Disruptive Behavior Disorders: DRD4 (PMID 20731709); S100B (PMID 25451971)
Atypical Mycobacteriosis, Familial, X-Linked 2: CYBB (OMIM 300645)
Auditory Neuropathy, Autosomal Dominant, 1: DIAPH3 (OMIM 609129)
Auditory Perceptual Disorders: CHRNA7 (PMID 10578459); VSX1 (PMID 15051220)
Aural Atresia, Congenital: TSHZ1 (OMIM 607842)
Auriculo-condylar syndrome: EDN1 (OMIM 612798, 615706); GNAI3 (OMIM 602483); PLCB4 (OMIM 614669)
Autoimmune Diseases of the Nervous System: EOMES (PMID 27742544); MCAM (PMID 23595028)
Autoimmune Lymphoproliferative Syndrome, Type IIA: CASP10 (OMIM 603909)
Autoimmune polyendocrinopathy syndrome, type 1: AIRE (OMIM 240300)
Autonomic Nervous System Diseases: ECE1 (PMID 9915973)
Avoidant Restrictive Food Intake Disorder: APOE (PMID 32057829)
Axenfeld-Rieger syndrome: COL4A1 (PMID 17696175, 20385946)
Azoospermia, Nonobstructive: SLC26A8 (OMIM 606766)
Azotemia: GH1 (PMID 14728886); REN (PMID 6338847)
B-CELL EXPANSION WITH NFKB AND T-CELL ANERGY: CARD11 (OMIM 616452)
BARAITSER-WINTER SYNDROME 1: ACTB (OMIM 243310)
BARAITSER-WINTER SYNDROME 2: ACTG1 (OMIM 614583)
BARDET-BIEDL SYNDROME 15: WDPCP (OMIM 615992)
BARDET-BIEDL SYNDROME 16: SDCCAG8 (OMIM 615993)
BARDET-BIEDL SYNDROME 17: LZTFL1 (OMIM 615994)
BARDET-BIEDL SYNDROME 18: BBIP1 (OMIM 615995)
BARDET-BIEDL SYNDROME 19: IFT27 (OMIM 615996)
BARDET-BIEDL SYNDROME 21: CFAP418 (OMIM 617406)
BARDET-BIEDL SYNDROME 22: IFT74 (OMIM 617119)
BARDET-BIEDL SYNDROME 5: BBS5 (OMIM 615983)
BARTTER SYNDROME, TYPE 5, ANTENATAL, TRANSIENT: MAGED2 (OMIM 300971)
BASAL GANGLIA CALCIFICATION, IDIOPATHIC, 4: PDGFRB (OMIM 615007)
BASAL GANGLIA CALCIFICATION, IDIOPATHIC, 5: PDGFB (OMIM 615483)
BASAL GANGLIA CALCIFICATION, IDIOPATHIC, 6: XPR1 (OMIM 616413)
BASEL-VANAGAITE-SMIRIN-YOSEF SYNDROME: MED25 (OMIM 616449)
BEAULIEU-BOYCOTT-INNES SYNDROME: THOC6 (OMIM 613680)
BENT BONE DYSPLASIA SYNDROME 1: FGFR2 (OMIM 614592)
BERNARD-SOULIER SYNDROME, TYPE A2, AUTOSOMAL DOMINANT: GP1BA (OMIM 153670)
BESTROPHINOPATHY, AUTOSOMAL RECESSIVE: BEST1 (OMIM 611809)
BILE ACID SYNTHESIS DEFECT, CONGENITAL, 5: ABCD3 (OMIM 616278)
BLEEDING DISORDER, PLATELET-TYPE, 11: GP6 (OMIM 614201)
BLEEDING DISORDER, PLATELET-TYPE, 15: ACTN1 (OMIM 615193)
BLEEDING DISORDER, PLATELET-TYPE, 18: RASGRP2 (OMIM 615888)
